Organism: Homo sapiens
Source: KEA3, NetworKIN library
Content: substrates predicted by NetworKIN

Predicted substrates (529):
AAAS, ABCB1, ABCC8, ACVR1, ADAM17, ADGRB1, ADRA2A, ADRB2, AHR, AJUBA, AKT1, AKT2, AKT3, APAF1, APC, APP, AR, ARID3A, ARNT, ARRB2, ASPM, ASXL1, ATF1, ATF2, ATM,
ATR, ATRX, ATXN1, AURKA, AXIN1, AXL, BAD, BARD1, BCL10, BCL2, BCL2L1, BCL2L11, BCL2L14, BCL2L2, BCL6, BECN1, BID, BLM, BMI1, BMPR2, BNIP3, BRCA1, BRCA2, BTG2, BUB1,
BUB1B, CABLES1, CACNG2, CACNG8, CAMK2B, CAMK2D, CAND1, CARD11, CASP2, CASP3, CASP8, CASP8AP2, CAV1, CBL, CBX3, CBX4, CBX5, CC2D1A, CCNA2, CCNB1, CCNB2, CCND1, CCNG2, CCNH, CD2AP,
CD4, CDC25A, CDC25C, CDC34, CDC7, CDH1, CDK2, CDK5, CDK6, CDK7, CDKN1B, CEBPB, CEBPZ, CENPC, CEP55, CFLAR, CHEK1, CHMP2A, CHMP2B, CHMP3, CHMP5, CHUK, CITED1, CLTA, COL1A2,
COP1, CREB1, CREBBP, CRK, CRYBB1, CSF1R, CSNK1D, CSNK1E, CSNK1G1, CSNK1G2, CTBP1, CTCF, CTNNB1, CTR9, CUL4A, DAB2, DCAF12, DCAF8, DCX, DDX5, DECR1, DFFA, DGCR8, DHCR24, DNM1,
DNM2, DR1, DSTN, DYRK1A, DYRK2, E2F1, E4F1, EDAR, EFNB1, EGFR, EGLN1, EGR1, EIF2AK2, ELK1, ELP1, ENO1, EP300, EPAS1, EPB41L1, EPHA2, EPHB1, ERBB2, ERC1, ERCC5, ESR1,
ETV6, EZR, FAF1, FNTA, FOS, FOSL1, FOXK1, FOXO1, FOXO3, FUS, FYN, GATA1, GMEB1, GSK3A, GSTP1, GTF2F1, GTF2I, H2AX, HAND1, HBS1L, HCFC1, HDAC1, HDAC2, HDAC3, HDAC4,
HDAC7, HIF1A, HIVEP2, HMGA2, HMOX1, HNF1A, HNF1B, HNF4A, HNRNPH1, HNRNPUL1, HOXA5, HOXA9, HSF1, HSP90AA1, HSPA5, HSPA8, HSPA9, HSPB1, IGF1R, IKBKB, IKBKG, IL1R1, IL1R2, IL1RAP, IMMT,
INA, ING1, INSR, INTS1, INTS5, IPO4, IPO5, IQGAP1, IRAK1, IRF3, IVNS1ABP, JMY, JUN, JUNB, KAT14, KAT6A, KCNJ11, KIT, KLF1, KRR1, KRT17, KRT19, KRT8, L1CAM, LATS2,
LCP2, LEF1, LEO1, LMNA, LYN, MAD1L1, MAG, MALT1, MAP1B, MAP2, MAP2K3, MAP2K4, MAP2K6, MAP2K7, MAP3K1, MAP3K5, MAP3K7, MAP4, MAP4K2, MAP4K3, MAP4K5, MAP7, MAPK1, MAPK10, MAPK13,
MAPK14, MAPK3, MAPK8, MAPK8IP1, MAPK9, MAT2A, MAVS, MBD1, MBIP, MCL1, MCM4, MDM4, MED1, MED17, MEF2C, MEF2D, MEFV, MEN1, MGMT, MID1, MKLN1, MLXIPL, MMP2, MNAT1, MPHOSPH8,
MRTFA, MTA1, MTA2, MTBP, MTOR, MVB12A, MYBL1, MYBL2, MYC, MYCN, MYF6, MYH7, MYOG, NAA15, NBN, NCF1C, NCF2, NCOA1, NCOA3, NCOR1, NDC1, NDRG1, NEUROD1, NEUROG1, NEUROG2,
NF1, NFATC2, NFATC2IP, NFKBIA, NFKBIB, NFYA, NGFR, NKX2-1, NKX2-5, NKX3-1, NME1, NPM1, NRIP1, NSMCE3, NTRK3, NUCLEOLIN, NUMB, NUMBL, NUP107, NUP133, NUP160, NUP205, NUP85, OTUD5, PACS1,
PARD3, PARP1, PCIF1, PDCD6IP, PDGFRA, PDLIM7, PDX1, PDZK1, PGK1, PGR, PHB1, PHF1, PI4KB, PIAS1, PIN1, PKD1, PKD2, PLK1, PML, POLE3, POLR2A, PPARA, PPARG, PPID, PPM1J,
PPP1R13B, PPP1R13L, PRKAB1, PRKCA, PRKCD, PRKCI, PRKCQ, PRKCZ, PRKD1, PRKD2, PRKD3, PRKDC, PSMA3, PSMC3, PTEN, PTGS2, PTPN23, PXN, RAD18, RAD51, RAD52, RAD9A, RAF1, RAG2, RANBP2,
RANGAP1, RARA, RASSF1, RB1, RBBP6, RCAN1, RCHY1, RCOR1, RELA, RFFL, RGCC, RHOA, RIPK1, RIPK2, RNF20, RNF31, RPA2, RPL23, RPL4, RPL5, RPS20, RPS27L, RPS6KA3, RPS6KA4, RPS6KA5,
RTN4, RUNX2, RYR2, SAE1, SALL2, SAP18, SAP30, SART1, SEH1L, SENP3, SENP6, SEPTIN7, SETD2, SFN, SH2D1A, SH3GL2, SH3KBP1, SIAH2, SIN3A, SIRT1, SIRT2, SKP2, SLC2A1, SLC2A2, SLC2A4,
SLC4A1, SMAD1, SMAD2, SMAD3, SMAD5, SMAD6, SMAD9, SND1, SNIP1, SNW1, SOS1, SOX2, SOX9, SP1, SQSTM1, SRC, SREBF2, SRF, SRSF1, SRSF5, STAMBP, STAT1, STAT3, STAT5A, STAT5B,
STEAP3, STK11, SUB1, SUMO1, SUPT16H, TAB1, TAB2, TAB3, TAF2, TAF3, TANK, TCF3, TCF7L2, TERT, TFDP1, TFRC, TGFBR1, THRA, TICAM1, TLE1, TNFAIP3, TNFRSF10A, TNFRSF1A, TNFRSF21, TNIK,
TNKS, TNNI3, TOB1, TOE1, TOP2A, TOPORS, TP53, TP53BP1, TP53BP2, TP53I3, TP53RK, TP63, TP73, TPR, TRAF1, TRAF2, TRHR, TRIM28, TSC1, TSC2, UBA1, UBA2, UBAP2L, UBE3A, UNC13D,
USP11, USP20, USP7, USP8, VCAN, VDAC1, VDR, VPS4A, VPS4B, VRK1, WRN, WT1, XIAP, XPC, XPO1, XRCC1, XRCC5, XRCC6, YBX1, YEATS2, YY1, ZBTB16, ZBTB4, ZFHX3, ZFPM1,
ZFYVE16, ZNF217, ZNF516, ZYX

Kinase: HIPK2 (homeodomain interacting protein kinase 2)
